GO term: apoptotic DNA fragmentation
Species: Drosophila melanogaster
Database: Gene Ontology annotations
Description: The cleavage of DNA during apoptosis, which usually occurs in two stages: cleavage into fragments of about 50 kbp followed by cleavage between nucleosomes to yield 200 bp fragments.
Identifier: GO:0006309
Synonyms: DNA catabolic process during apoptosis; DNA catabolism during apoptosis; DNA fragmentation involved in apoptotic nuclear change; endonucleolytic DNA catabolic process involved in apoptosis
Parent terms: is a DNA catabolic process; part of apoptotic nuclear changes
Aspect: biological process
Evidence codes: IBA biological aspect of ancestor; IDA direct assay; IEA electronic annotation; TAS traceable author statement

Genes annotated directly (2):
- Drep1 (DNA fragmentation factor-related protein 1): involved in, IEA
- Drep4 (DNA fragmentation factor-related protein 4): involved in, TAS PMID:14644493; IDA PMID:35236824; IEA; IBA

Genes annotated directly: involved in, IBA (16):
- DNaseII (Deoxyribonuclease II)
- Tengl3 (Testis EndoG-Like 3)
- Tengl2 (Testis EndoG-Like 2)
- CG14118 (uncharacterized protein)
- CG6839 (uncharacterized protein)
- CG14062 (uncharacterized protein)
- Tengl4 (Testis EndoG-Like 4)
- CG14120 (uncharacterized protein)
- Dcr-2 (Dicer-2)
- Dcr-1 (Dicer-1)
- CG33346 (uncharacterized protein)
- CG3819 (uncharacterized protein)
- CG12917 (uncharacterized protein)
- EndoG (Endonuclease G)
- Tengl1 (Testis EndoG-Like 1)
- Sid (Stress induced DNase)
